Organism: Rattus norvegicus
Source: Alliance of Genome Resources disease annotations
Evidence codes: IEA electronic annotation

Associated genes (1):
- Flna (filamin A): implicated via orthology, IEA based on FLNA (Hsa)

Disease: terminal osseous dysplasia
A syndrome characterized by skeletal dysplasia of the limbs, pigmentary defects of the skin, and recurrent digital fibroma during infancy that has material basis in heterozygous mutation in the FLNA gene on chromosome Xq28.
Identifier: DOID:0112149
Synonyms: digital osseous dysplasia with facial pigmentary defects and multiple frenula; ODPD; ODPF; ODPF syndrome; terminal osseous dysplasia and pigmentary defects; terminal osseous dysplasia-pigmentary defects syndrome
Parent terms: is a X-linked monogenic disease; is a autosomal dominant disease; is a pigmentation disease; is a syndrome; is a osteochondrodysplasia; is a Congenital Foot Deformities; is a Congenital Hand Deformities
